Organism: Homo sapiens
Source: Harmonizome dataset Allen Brain Atlas Prenatal Human Brain Tissue Gene Expression Profiles
Set type: tissue
Association: gene-tissue associations by differential expression of gene across tissues
Measurement: gene expression by microarray

High expression (1091):
CCL19, HSD17B3, AKAIN1, EOMES, H2AC25, FAM221A, H2AC8, HYLS1, SMIM20, HDAC8, BAALC-AS2, STK17A, PHB2, NHLH1, TIFA, DNAAF2, PPIL3, ZNF394, PRELID3B, PLD2, CREB3L4, H2AC6, CLDN8, LEMD1, H2AC7,
PPP1R17, NEUROD4, FGF22, ZNF253, TOMM20P4, CASQ1, H2AC15, SSX9P, EPC2, NSUN3, SSR2, PRDX1, PIN4, SERPINB13, H2AC17, MED28, KRTAP12-4, PAX4, NAB1, BLTP3B, ORC2, LY6G6D, ASF1A, H2AC11, USP30,
BTF3L4, LOC554174, DAND5, LOC100129492, TMEM18, TKTL1, KCNE1, PPP2R1B, ZNF439, ARSD, EMC6, PSMG2, LOC646626, MALT1, SCARB2, LOC439933, OR5D16, COQ5, ELP2, DUSP14, POLR2H, UGDH, OR6X1, FANCF, ALKBH1,
ABHD16A, H2AC12, FRMD7, B3GNT6, CLP1, MIR99AHG, H2BC11, APOM, TPRKB, MRPL53, PHC2, MKRN3, H2BC3, CDKAL1, H2BC14, SLC26A1, SNRNP27, RPS28, MRPL43, H2AC13, ANKRD18DP, TGM3, DCT, INSIG2, PIWIL3,
EPC1, MYO1H, MNX1, SNAPC3, ZNF688, H2BC13, PPP2R5C, SUMO2, H2BC10, CRADD, SF3B6, NEUROG1, RAB4A, H2BC17, CHRDL1, GCG, NSMCE2, LOC649330, H2BC26, SCML2, XKRY, SNRPD1, H3C4, LYPD6, LOC81691,
PRR15, ZBTB6, H2AC21, H2BC9, SNHG29, NUDT4, ARHGEF39, MED30, IGFBPL1, C16orf86, ANAPC10, H2BC6, BCL10, SRP14, SKA2, TRHR, MRPL33, TANK, GPR39, SFT2D3, TRIM13, WBP1, RASGRP1, INO80C, H2BC7,
PCBP2, XRCC4, AKT1S1, H2AC20, CD72, H2BC12, ACSS2, RAET1E, TMEM256, TMSB15B, LIX1L, SGCE, YAE1, GNG10, DEDD, HEMK2, MTERF3, GDAP2, MRPL50, FGFRL1, HAPLN1, PREX2, DCANP1, H4C8, LRRC30,
LOC729859, MESTIT1, IL12A, H2BC15, PLGRKT, LIN9, RGPD8, NCK1, RAB8B, FOLH1B, SLC30A6, RLBP1, TMEM217, STK17B, RPS27L, NKX3-2, H2BC4, LEUTX, MRPL42, NFE2L2, ATP6V1G1, PABIR3, MPZL2, CHMP1B, MCCC2,
OR13F1, CCDC167, DMRTA1, ADSL, WDR5, HES6, LILRA6, CRIPT, NUDT1, LSM2, TP53INP1, SYNGR1, ZNF286A, UXT, HGF, F3, LINC01233, POLR1A, OR10AD1, FARS2, RPS11, TEX101, ATP6V0A2, CTSF, BGLAP,
TRAPPC2B, TFDP2, USP3, TGM6, SULT1A3, RNF121, OR7E5P, SNRPD2P1, TEFM, REG3A, ENY2, FES, H3C15, SHLD1, MRPL22, BCL2L14, RPRD2, H4C5, RPL10L, MVB12A, APIP, DNMT3B, ROM1, NUDT19, C11orf65,
SEC22A, CHCHD2, RNASEH2C, HMGB4, H2BC8, H2AC16, ARSH, FCRL3, CORO1C, CNR1, RND3, TAS2R8, TRIM45, KCTD6, H2AC4, NSL1, PPP1CB, H3C1, SAP30L, ZNF799, MOXD1, LINC00029, RBM7, TOMM6, NUDT4B,
ZNF232, ZNF442, ZIK1, H3C2, BRIX1, LOC440292, TMSB15A, PPP1CC, HAX1, MIX23, ZDHHC15, CEP70, NEIL3, ACP1, PCMTD1, PDLIM2, S100G, SNHG1, GTPBP10, DEPDC7, MYD88, CCER2, TRMT112P6, FHDC1, HADH,
CRLF3, GPR108, H3C3, SPDYC, ZNF700, RPL30, AP3M1, ASB3, HOPX, LOC619427, C19orf53, LINC01205, AP4M1, ING4, PHB1, DPPA2, WDR62, ITPRIP, RPL23, GLIDR, ZNF345, HNRNPC, ATF2, LINC01558, ZNF544,
MEA1, GAS1, FOLH1, ZNF610, HSBP1, HSD17B8, SPHK1, DPM1, RNF2, FUNDC1, TMEM68, ZNF416, SETD7, SMIM7, UTP11, H2BC5, MRPS18C, TTC32, SSR4, CKS1B, FLJ37035, CCNE2, H3C10, TAS2R31, NNMT,
CMC1, ATP5PF, CIAO2B, ARHGEF19, COA5, TFAM, SVIL, OSGEPL1, TBX21, TIMM10, LOC100131785, LLPH, GUCY1B2, ZSCAN16, DUSP11, HMGN1, SEPTIN4, MYO1G, DESI2, CGAS, DDAH2, SCRN2, PGLYRP4, CNIH4, RTKN2,
ATG10, TRIM9, DNAJC15, SLC25A5P1, CDC25C, H3C6, NLRP9, SNHG5, FEM1C, PSEN1, SYNRG, FXYD3, C22orf39, MIR924HG, ZSCAN31, KIF14, ZNF526, ZNF709, CDCA4, TMCO1, ITGB3BP, DTWD1, OR52L1, BTNL2, SLC25A5,
SPANXN5, H3C8, FBXL3, H3C11, ZNF568, ZNF564, MPLKIP, CARHSP1, TPT1P4, GADD45A, APEX1, CMKLR2, HSCB, SNAPIN, CDKN3, PRPF18, ZNF22-AS1, ZNF230, USE1, TMEM98, RPL34, ZNF222, RPL23AP82, RPL10P1, H3C13,
SHMT2, VSTM5, RAD51C, PAGR1, TCF7, ZNF577, FKBP7, USP46-DT, NXN, ZNF140, CCDC71, CPSF3, H4C14, PLPP5, COMMD10, CECR2, MRPL47, LINC00526, TRMT112, UNC13B, PTK7, RNU12-2P, RGS21, GTF2H2B, YBEY,
KLHL24, MRPL13, TMEM223, TBC1D26, TEX30, KNSTRN, CDKN2C, HMGA2, ZNF732, KXD1, DMAC2L, CTSK, SNRNP35, KANSL1-AS1, UBE2T, MSH5, PRR34, CATSPERG, VWA5B2, CDKN1B, GNG5, BPHL, SLC35F5, EAPP, ZNF763,
ZNF701, RAB9A, MGC72080, CCNG2, H1-5, RNF114, COPZ1, IL11RA, TENT5B, ABCB11, DYRK1A, CDK2AP1, ZNF491, BRIP1, SLC9B1P1, ETHE1, GTF2IP1, CCDC127, TPT1P9, SFR1, AOC4P, OR2A12, H2AC19, ARL6IP6, SNRNP40,
PRIM1, TXNDC15, NIPBL, ARIH2OS, HERPUD2, PET100, SLU7, SORBS1, RACK1, HS3ST3A1, RBMX, PDCL, ZNF586, PMF1, CETN3, PACRGL, GPR15, LSM7, ZNF24, SKIC8, LARP1BP1, OSER1, PHLDA1, CHCHD2P6, ZNF19,
OR1D5, RPS27, CENPA, SLC36A2, AGBL1, MAD2L2, NRG1, PTGR3, SNAPC1, FAAH2, TMEM128, RLN2, MRPS22, BAZ2B, DPH5, SKP2, MMS22L, PIK3IP1, AGA, GABPB1, TMEM179, HSD17B11, MCPH1, POLR2M, TRIM59,
PDE1C, TIPIN, ELP4, UNC5D, CLCA1, ZBTB14, H4C13, NEUROD1, SMG8, CDC42EP3, MED14, CDK4, BLOC1S5, ELP6, LSM12, JKAMP, HELQ, OSBPL7, RBP1, APH1A, HTRA4, TRMO, ZNF627, C8orf76, MRPL32,
SLC28A3, CENPN, CENPV, SRSF2, H2AC1, IDNK, POLE2, ATP6V1G3, SAAL1, SERF1B, TSPAN31, DAPK2, ZNF561, HHAT, HIGD2A, MRGBP, MYT1, IFT46, ZSCAN2, SLC9B1, LINC01560, PDX1, ZNF582, KLHL7, IRAK1BP1,
ZNF112, PROKR1, SSTR2, NPM1, SSX5, EEF1DP3, FLJ12825, LYPD2, MYNN, CGRRF1, NEMP2, SLCO1C1, BORCS8, GTSE1, RAD52, MTA3, ANKRD52, NUP37, MINDY1, AQP5, THYN1, KANSL1L, SKA1, TFB2M, SNRPD2,
CBX8, ATPAF2, CSTF1, XRCC2, ZNF44, SNRPE, OTUD7B, ZDHHC6, CUTC, FRG1, SMARCAD1, LGALS4, ZNF419, CBX3, USP1, ZNF572, MTFR2, RMP64, ERCC6L, SLC30A2, MAPRE1, BTG3, PSMB7, METTL14, TIMP3,
SIPA1L2, NPC1L1, AURKB, ALKBH7, ANAPC15, NUF2, INTU, MFSD8, ABCB7, SUPT4H1, LOC100288788, EXOSC3, GKN2, PTAR1, RPL11, SLC22A23, H1-2, ZNF266, PRSS35, UBE2D1, MEX3B, SAP30, BORA, SLCO4C1, RUMY4,
FZD3, CIAO2A, CCDC196, UBTD2, DMAC2, ZBTB33, BMPR1A, COMMD1, PIGH, HIGD2B, TMX1, GEMIN8, STOML2, NDUFA7, CENPE, AIMP1, DET1, SKIDA1, LINC00239, FXR1, NUDT21, PRC1, PCBD2, FLJ44635, OR10H5,
CENPW, RGL2, RRM2, C18orf15, MYOD1, AP5M1, MFAP2, TMEM31, TEX15, ZNF256, EPHA5-AS1, PEX19, TXN2, MAD2L1, NUSAP1, SPC25, AASDH, MRGPRE, CDC45, UHRF2, UBE2NL, ATP5MJ, LSM5, H4C9, SEC22B,
JTB, PIK3C2A, ZFX, MRGPRG-AS1, ADAM33, REDIC1, H2AB2, KLC4, S100A13, HSPA14, BTF3, COL26A1, EDN2, BLOC1S1, GMCL1, RPS17, SORBS2, DANCR, H1-4, ZFY, RPE, FBXO5, TFAP2C, H3-3B, SNRPEP4,
RPS10, ZSCAN12P1, APOO, LINC00921, SAMD9, OR1L3, FKBPL, NIF3L1, PIK3R4, MIR9-3HG, POT1, HGD, SPRTN, LYRM4, ZNF397, BBIP1, RANGRF, BRDT, KCNH8, C1QTNF8, SLC7A5P2, NFYB, INTS14, CXorf38, BKGD,
SLC2A5, HS3ST1, PIF1, ITPR2, MYBL2, FBXO42, DCAF13, INTS8, CCNA2, RPL21, SARS2, FAM53A, DNA2, NEUROG2, RPL31, DMRTA2, NUBP1, DHX15, PIK3C3, KDM3A, HAUS4, IER5, NUDT7, STOX1, APH1B,
C1GALT1C1, SIAH1, LOC653653, APRG1, XPO4, NME8, ENO3, CDON, FZD5, RBM8A, LAMA1, SSTR5, CIP2A, CLNS1A, LOC440181, SGF29, ARID4B, FEN1, MTREX, GIN1, AAAS, FIGNL1, PKNOX1, CDCA8, BCL2L11,
GNPDA2, SNRPCP2, ROBO2, LINC01089, TOB2P1, RAB9BP1, ZNF20, SARNP, NFATC3, HYI, PPM1D, LOXHD1, LOC286359, MMADHC, SPATA6, ST8SIA4, TCIM, CSTF2T, NSMCE4A, STK38L, ZMYM1, GSTZ1, ANKRD10, PRKACA, HKDC1,
WDR76, LOC149351, BORCS5, RAD51AP1, ITGAE, THAP2, LOC100129484, CA12, NAPEPLD, EEF1D, ARRDC3, TRAPPC6A, SNRPG, H4C11, APPBP2, STIL, MED11, PCNP, LSM8, CEP20, SFXN1, APOBEC3B, MTBP, ZNF682, RPS24,
UBE2C, CKS1BP6, IVD, ZNF516, SLC35G2, WTAP, GCNT4, H4C1, COX7A2L, SYNE2, OR7C2, DHRS7, CENPQ, POLG2, SPDL1, TXNDC16, RHOJ, VKORC1, KLF3, IDH2, C12orf57, RAB21, SEC11A, CEP97, CBX2,
TIMM8A, IKBIP, NUP43, MTMR8, NBR1, ANTXR2, GLB1L2, FYB2, CARNMT1, ZIC3, F2R, RNASEH2B, ZNF227, OR2V2, RAD54B, TRIM5, TMEM86A, C1orf116, MRPL9, CENPM, UROD, CCNB2, PCLAF, UBE2S, PPP4R2,
C8orf88, EVA1C, CAB39L, ZNF581, SF3B5, AURKA, LRTM3, CRNKL1, C19orf48P, CCDC77, ZNF260, ATRAID, SEPHS1, RGR, DHRSX, BUB3, RPL21P44, ING3, KLHDC4, MEIS2, RAP2C, VMA21, SPEN-AS1, LIAS, MGARP,
OIP5, AS3MT, THOC1, DERL2, ZNF28, GADD45G, TGDS, PADI6, RPP25L, ATPAF1, CAMP, SENP8, LOC284926, ZNF713, TEF, CHEK2P2, FBXO43, C3orf38, EMG1, UBE2E3, UBE2CP4, EIF3I, SMIM12, ESD, SMDT1,
HINT2, ASPDH, RNF144A, EXOSC8, BHLHE23, CHCHD3, TXNRD1, ZNF217, C12orf60, LTAP1, ST13P4, STX10, LTK, PHF5A, YIPF4, GOLGA7, COMMD4, OAZ2, ANAPC11, PCDHGA7, SNX6, MAPKAPK3, SEL1L3, PPP1R35, FBXO8,
ECRG4, SNRPB2, SFRP1, ZNF486, SACK1D, ABHD3, FFAR3, BIRC5, TACC3, SOX11, ALYREF, RPS7, CNOT1, PSMB1, DDIAS, CBX4, ATF7, ZNF189, RPL6, C18ORF21, PEA15, BET1, TIMM8B, MIR1915HG, NMU,
HDAC1, HEPACAM2, POU3F2, TMTC2, CIRBP, KIF11, CLMB, DIAPH3, NDUFB4, SMIM19, ESCO2, RICTOR, H4C12, MSH2, MED17, AK4, E2F5, ATP11B, CTAGE15, FUNDC2, ZNF684, BBX, CDK1, WIPF3, PKD2,
PBK, HSPA4L, TXNDC12, OR2A4, IQSEC3P3, SLIRP-OT1, RPS3, GAL3ST4, ACVR1, CCDC59, VCAN, GNA13, ZNF528, CDK6, MBD2, MYADML, DEPDC4, CHAMP1, PPIH, CFAP298, ZNF93, ERMAP, CINP, C1orf50, SF3B1,
ZNF511, PRPF38A, FGGY, GSTO1, PDCL3, FLT3LG, MKLN1, AFF1, MPPED2, ZNF501, CHIC2, CKM, RAD51, ECT2, RIT1, H2BC21

Low expression (505):
DUSP18, IL27RA, ABCC10, ABCA3, GOLGA1, ITGA3, S1PR2, LRRC73, KRT18P55, PIK3R5, SLC25A51P1, FAM156A, PEBP1, ARRDC2, BBC3, ABITRAM, MTHFD1L, SLC5A12, ARHGAP26, PITPNA, NR2F1, XIAP, RUNDC1, NEBL, TRPM2,
SLITRK5, PCNX3, DOC2A, RAB3IP, PSMD1, NFE2L3P2, LMLN, LOC100294362, PFKP, KRT18P65, KCNC4, NPRL3, ZNF365, KCTD2, PSD, ENTREP3, MAMLD1, KNDC1, PRRT3, PNMA5, ARHGEF28, SAMD1, CABIN1, SHANK3, TNFAIP2,
RAB11FIP5, KPNA6, SRMS, AP3M2, SERHL2, NICN1, CFAP263, MECOM, KIAA0319, BCR, CCDC137, IL10RA, ENDOD1, DTX4, S100P, ANKRD17, POLR3H, RAB15, CDH18, CDH1, CCDC184, MTUS2, LINGO4, OLFM1, SLC25A41,
ADAM23, TMEM145, TAOK3, TAOK2, LINGO2, RAB43, KRT18, USP31, IL13RA2, TPD52, GAS2L1, P4HTM, IFT140, CETN4P, PKP2, FAM120A2P, DPYSL2, PRSS3, LAMC3, STK32C, FADS3, LOC100128164, TNFSF12, CYB561, SPRN,
SPATS2L, HLA-DRB1, ASPNAT, XXYLT1, BRF1, NBEAL2, DYNC1H1, SLC25A23, SLC29A1, CTNND2, TACR2, PPP2R5D, NKD2, DDX54, VDAC1, TBC1D13, PKP4, SLC26A6, YBX2, NT5DC3, CHL1, CFAP53, TRIM14, DSTN, MYO5A,
DKFZp434L192, P4HA2, HLA-DRB3, CUEDC1, TSPAN2, NR2F2-AS1, GGNBP2, CCDC57, RSPO2, PCDHB6, RHOG, BTBD8, HAS2, GRM7, PCYOX1, SYNPO2, ATP2B3, TRPM3, RAB3B, ZZEF1, PKNOX2, AMPD2, PGP, MAPKBP1, LOC100133920,
DUSP23, DGKD, RHOF, KIAA1671, AHNAK2, C8orf34, CPLX1, ENPP5, GPRASP1, PTPN3, SESN2, TSPOAP1, HLA-DRB4, ZBTB47, NTSR2, NCLN, KAT2A, HLA-DRB5, ENPP4, CXCL5, DRC11, NR2F1-AS1, ZC3H12B, ARHGEF33, LOC100287869,
DUSP3, SPTAN1, ARMC5, ZNF512B, LOC339803, NPIPB4, RBMS1, SLC35E1, COL18A1, POMZP3, LRP11, CBX6, GRM5, TBC1D9B, PSEN2, SCN3B, PPCS, PYY2, AMD1, YWHAB, FTCD, IQSEC3, NTRK2, BMAL2, DOCK3,
PELI3, NAP1L6P, SPEG, PERP, CYB5R3, MICAL2, EPHA1, ACSL3, LRRC4, INSL3, ITPR1, NAGPA, RASGRP2, GFPT2, GRIN3B, IQCE, KCNA4, SLC4A3, ATP2A2, CAND2, LRRC75A, CHRNA10, CDC42EP2, TBC1D8, JAG2,
INPP5A, F11R, ARMH1, ST3GAL5, CLSTN1, RIMKLB, LOC644189, RHBDD3, ANKRD24, PRNP, PPM1H, TTC9, ZFYVE28, TBC1D24, EPHA4, MYLK, GAA, PLPP1, NFKBIE, PEX39, ENTREP2, BFSP1, ROPN1L, DCAF4L2, PLXDC1,
TECPR2, CHST8, TLN2, PSD4, TSNAXIP1, FDX2, EPB41L4B, PRRT2, PDGFA, CPT1B, ECPAS, SERPINB9, AGTPBP1, ACAD8, GRK5, HSPH1, FREM3, KCNJ14, KRT86, PROK2, ABCC1, CIC, CFD, ACOT12, KCNMA1,
SMIM10L2A, SULT2B1, HS3ST4, TLCD4, GPATCH4, PRPH2, MAN2B2, SDK1, COL23A1, PITPNM2, NLGN2, CD99L2, CKMT1B, ADCY9, RPRM, SLC2A13, PNMA3, RFPL3S, TADA2B, N4BP3, FKBP11, FIBIN, NPR1, FOXH1, LPL,
DUSP22, CHRNA7, SNX10, TRAF7, OR7D4, LGALS8, NISCH, LGALS13, POMGNT2, TMEM52, LRRC37A3, SIGLEC6, CARS1, HAS3, CCR10, NACC1, RABL6, ABLIM2, CYCS, CSNK1G2, NELL1, VPS9D1, LIAT1, FRAS1, EFCAB6,
MKX, SLMAP, SEZ6L2, B3GALT6, LGI2, RNF126, NR2F2, SHISA4, CDH7, NSF, ARL2, AMER1, NCEH1, TENT5A, POMT1, TECPR1, IGFBP3, ATP5MC1P5, TCERG1L, PYGB, ASCL2, SNX21, NME1, SYBU, CLTC,
ADAM11, ELOVL7, SPAG1, EMC1, PRKCB, TPRG1L, GABRG1, RHPN1, TMC7, AMBRA1, PRRG1, CMIP, BMS1P4, TPST2, DDHD1, LOC155060, SASH1, THY1, SH3BGRL3, OPCML, PALM2AKAP2, C2CD2, ARHGEF4, PIP5K1C, SULT1A4,
ARHGEF12, GABBR2, B4GALT6, UBE2Z, RIMBP2, CALY, KIF6, LRRC56, SLC7A10, PPFIBP1, RIMBP3, NFE2L3, TMEM191A, PCDHA8, MPEG1, TARS2, NPDC1, AP2A2, RPRML, DGCR5, PRICKLE2, CLIP4, MIR22HG, SCN9A, SLC35A2,
REEP6, INKA1, SAP130, GORASP1, KRT222, ACOT4, CCDC146, USP27X, LOC440934, SNCA, AGRN, RFPL1, DSTNP3, ATG9A, RSPO3, MAT1A, WWC2, WFDC1, LOC644662, SULT1A1, DLK2, ZNF202, FAM110C, XAF1, SMAP2,
PELP1, ATR, KHK, ZDHHC14, SIPA1L3, GOLGA3, MPP1, CARMIL2, FCHO1, NAV3, TMEM191C, MYO9A, FOXD4L3, B3GNT1, URB1, PTPRE, NPIPB5, ZMYND11, KCNS1, GBF1, UBALD1, GRIN3A, KCNJ16, DVL1, TJP3,
SIMC1, MBLAC1, ANK1, ZNF329, DRC2, NFE2L1, PIANP, PPM1J, TRAF3, NAV1, GAS7, PEDS1, USP35, ABCC8, OPTN, TUBA4A, FNDC10, RAB6B, SARM1, SMCO2, VDAC1P1, PYDC1, ABCG4, PABPC1L2B, DOCK9,
KIAA0513, EVL, OR10A5, CSMD1, GPI, RAPGEF5, COPS6, DCTN1, NAP1L2, ZMYND8, SYNGR3, CHP1, GABRA5, GNB4, H19, RPH3A, ANKS1A, SYN2, CRLF1, SULT4A1, HPRT1, AP3D1, RPS6KA3, IL2RB, HTR7,
ZCCHC2, EHBP1L1, CTSA, FBXO9, XYLB

Gene list: inner SZ in orbital frontal cortex
